trimethylamine monooxygenase activity
Canis lupus familiaris, Gene Ontology annotations

Catalysis of the reaction: N,N,N-trimethylamine + NADPH + H+ + O2 = N,N,N-trimethylamine N-oxide + NADP+ + H2O.

Identifier: GO:0034899
Parent terms: is a oxidoreductase activity, acting on paired donors, with incorporation or reduction of molecular oxygen, NAD(P)H as one donor, and incorporation of one atom of oxygen
Aspect: molecular function
Evidence codes: IEA electronic annotation; ISS sequence or structural similarity

Genes annotated directly (4):
- FMO1 (flavin containing dimethylaniline monoxygenase 1): enables, IEA; ISS
- FMO3 (flavin containing dimethylaniline monoxygenase 3): enables, IEA; ISS
- FMO5 (flavin containing dimethylaniline monoxygenase 5): enables, IEA
- LOC478994 (flavin-containing monooxygenase 5-like): enables, IEA
